Set: GOBP_TRANSLATION
Species: Homo sapiens
Database: MSigDB 2026.2.Hs, GO biological process
Description: translation
Exact source: GO:0006412

Members (728):
AARS1, AARS2, AARSD1, ABCE1, ABCF1, ACO1, AGO1, AGO2, AGO3, AGO4, AIMP1, AIMP2, AIRE, AJUBA, AKT2, ALKBH1, ALKBH3, ALKBH5, ANG, ANKZF1, APEH, APP, ASCC2, ASCC3, ASMT,
ATF4, ATXN2, AURKAIP1, BCL3, BOLL, BTG2, BZW1, BZW2, C1QBP, C8orf88, CALR, CAPRIN1, CARS1, CARS2, CCL5, CD28, CDK5RAP3, CDKAL1, CELF1, CELF4, CHCHD1, CIRBP, CNBP, CNOT1, CNOT10,
COA3, COPS5, CPEB1, CPEB2, CPEB3, CPEB4, CSDE1, CSNK2A1, CTIF, CUL2, CYFIP1, DALRD3, DAP, DAP3, DAPK1, DAPK3, DAPL1, DARS1, DARS2, DAZ1, DAZ2, DAZ3, DAZ4, DAZL, DDRGK1,
DDX1, DDX25, DDX3X, DDX6, DENR, DHFR, DHFRP1, DHPS, DHX29, DHX33, DHX36, DHX57, DHX9, DIO2, DNAJC3, DRG1, DRG2, DUS3L, EARS2, EEF1A1, EEF1A1P5, EEF1A2, EEF1AKMT1, EEF1AKMT2, EEF1B2,
EEF1D, EEF1E1, EEF1G, EEF2, EEF2K, EEF2KMT, EEFSEC, EIF1, EIF1AD, EIF1AX, EIF1AY, EIF1B, EIF2A, EIF2AK1, EIF2AK2, EIF2AK3, EIF2AK4, EIF2B1, EIF2B2, EIF2B3, EIF2B4, EIF2B5, EIF2D, EIF2S1, EIF2S2,
EIF2S3, EIF2S3B, EIF3A, EIF3B, EIF3C, EIF3CL, EIF3D, EIF3E, EIF3F, EIF3G, EIF3H, EIF3I, EIF3J, EIF3K, EIF3L, EIF3M, EIF4A1, EIF4A2, EIF4A3, EIF4B, EIF4E, EIF4E1B, EIF4E2, EIF4E3, EIF4EBP1,
EIF4EBP2, EIF4EBP3, EIF4ENIF1, EIF4G1, EIF4G2, EIF4G3, EIF4H, EIF5, EIF5A, EIF5A2, EIF5AL1, EIF5B, EIF6, ELAC1, ELAVL1, ELP1, ELP2, ELP3, ELP4, ELP5, ELP6, ENC1, ENSG00000227733, EPHA4, EPRS1,
ERBB2, ETF1, FARS2, FARSA, FARSB, FASTKD2, FASTKD3, FAU, FMR1, FOXO3, FTSJ1, FXR1, FXR2, GADD45GIP1, GAPDH, GARS1, GATB, GATC, GCN1, GEMIN5, GFM1, GFM2, GIGYF1, GIGYF2, GON7,
GRB7, GSPT1, GSPT2, GTPBP1, GTPBP2, GUF1, GZMB, HABP4, HARS1, HARS2, HBS1L, HELZ, HEMK1, HHEX, HNRNPD, HNRNPU, HSPB1, HTATIP2, HYDIN2, IARS1, IARS2, IFRD2, IGF2BP1, IGF2BP2, IGF2BP3,
IGFBP5, IL6, ILF3, IMPACT, INPP5E, IREB2, ITGA2, JMJD4, KARS1, KHDRBS1, KLHDC10, KLHL25, KRT13, KRT17, LAGE3, LARP1, LARP1B, LARP4, LARP4B, LARS1, LARS2, LIMD1, LIN28A, LINC01145, LINC01783,
LINC02591, LINC03126, LRPPRC, LRRC47, LSM14A, LTN1, LTO1, MALSU1, MAP3K20, MAPKAPK5, MARS1, MARS2, MCTS1, MCTS2, METAP1, METAP2, METTL14, METTL17, METTL18, METTL3, METTL5, METTL8, MIF4GD, MIR1-1, MIR100,
MIR101-1, MIR103A1, MIR106A, MIR106B, MIR107, MIR10B, MIR125A, MIR125B1, MIR126, MIR1271, MIR128-1, MIR132, MIR133B, MIR134, MIR135B, MIR138-1, MIR141, MIR144, MIR145, MIR146A, MIR148A, MIR148B, MIR15A, MIR15B, MIR16-1,
MIR17, MIR181A2, MIR181B1, MIR181C, MIR181D, MIR182, MIR19B1, MIR200B, MIR200C, MIR204, MIR205, MIR208A, MIR20A, MIR21, MIR210, MIR212, MIR214, MIR218-1, MIR221, MIR24-1, MIR26B, MIR27A, MIR27B, MIR28, MIR298,
MIR299, MIR29A, MIR29B1, MIR29C, MIR31, MIR345, MIR346, MIR365A, MIR378A, MIR379, MIR448, MIR483, MIR495, MIR499A, MIR503, MIR520B, MIR520C, MIR520E, MIR590, MIR6086, MIR659, MIR874, MIR877, MIR9-1, MIR92A1,
MIR939, MIR96, MIR98, MIRLET7A1, MIRLET7I, MIURF, MPV17L2, MRPL1, MRPL10, MRPL11, MRPL12, MRPL13, MRPL14, MRPL15, MRPL16, MRPL17, MRPL18, MRPL19, MRPL2, MRPL20, MRPL21, MRPL22, MRPL23, MRPL24, MRPL27,
MRPL28, MRPL3, MRPL30, MRPL32, MRPL33, MRPL34, MRPL35, MRPL36, MRPL37, MRPL38, MRPL39, MRPL4, MRPL40, MRPL41, MRPL42, MRPL43, MRPL44, MRPL45, MRPL46, MRPL47, MRPL48, MRPL49, MRPL50, MRPL51, MRPL52,
MRPL53, MRPL54, MRPL55, MRPL57, MRPL58, MRPL9, MRPS10, MRPS11, MRPS12, MRPS14, MRPS15, MRPS16, MRPS17, MRPS18A, MRPS18B, MRPS18C, MRPS2, MRPS21, MRPS22, MRPS23, MRPS24, MRPS25, MRPS26, MRPS27, MRPS28,
MRPS30, MRPS31, MRPS33, MRPS34, MRPS35, MRPS5, MRPS6, MRPS7, MRPS9, MRRF, MSI1, MSI2, MT-TS1, MTFMT, MTG1, MTG2, MTIF2, MTIF3, MTOR, MTPN, MTRES1, MTRF1, MTRF1L, MTRFR, NACA,
NANOS1, NANOS2, NANOS3, NARS1, NARS2, NAT10, NCBP1, NCBP2, NCK1, NCK2, NEMF, NEURL1, NFAT5, NIBAN1, NMNAT2, NOLC1, NPLOC4, NPM1, NSUN3, NSUN5, NUCLEOLIN, OGFOD1, OGT, OSGEP, OTUD6B,
OXA1L, PABPC1, PABPC1L, PABPC4, PAIP1, PAIP2, PAIP2B, PARP16, PARS2, PASK, PATL1, PATL2, PCIF1, PELO, PINK1, PIWIL2, PKM, PKP1, PLD1, PLXNB2, PML, POLDIP3, PPP1CA, PPP1R15A, PRG3,
PRKCA, PRKCH, PRKDC, PRMT1, PRR16, PRRC2A, PRRC2B, PRRC2C, PTCD3, PTRH1, PUM2, PUM3, PURA, PURB, PUS7, PYM1, QARS1, QKI, QRSL1, QTGAL, QTMAN, RACK1, RARA, RARS1, RARS2,
RBM24, RBM3, RBM4, RBM4B, RCHY1, RGS2, RIDA, RMND1, RNF139, RNF14, RNF25, RPL10, RPL10A, RPL10L, RPL11, RPL12, RPL13, RPL13A, RPL13AP3, RPL14, RPL15, RPL17, RPL18, RPL18A, RPL19,
RPL21, RPL22, RPL22L1, RPL23, RPL23A, RPL24, RPL26, RPL26L1, RPL27, RPL27A, RPL28, RPL29, RPL3, RPL30, RPL31, RPL32, RPL34, RPL35, RPL35A, RPL36, RPL36A, RPL36AL, RPL37, RPL37A, RPL37AP8,
RPL38, RPL39, RPL39L, RPL39P5, RPL3L, RPL4, RPL41, RPL5, RPL6, RPL7, RPL7A, RPL8, RPL9, RPLP0, RPLP0P6, RPLP1, RPLP2, RPS10, RPS11, RPS12, RPS13, RPS14, RPS15, RPS15A, RPS16,
RPS17, RPS18, RPS19, RPS2, RPS20, RPS21, RPS23, RPS24, RPS25, RPS26, RPS27, RPS27A, RPS27L, RPS28, RPS29, RPS3, RPS3A, RPS4X, RPS4Y1, RPS4Y2, RPS5, RPS6, RPS6KA1, RPS6KA3, RPS6KB1,
RPS6KB2, RPS7, RPS8, RPS9, RPSA, RPSA2, RPUSD3, RPUSD4, RRBP1, SAMD4A, SAMD4B, SARS1, SARS2, SAYSD1, SCRIB, SECISBP2, SECISBP2L, SELENOT, SEPSECS, SERBP1, SESN2, SH3BGRL, SHFL, SHMT1, SHMT2,
SKIC2, SKIC3, SKIC8, SLBP, SLC6A6, SMYD5, SRBD1, SRP9, SSB, SURMIR, SYNCRIP, TACO1, TARS1, TARS2, TARS3, TCF25, TCOF1, TENT5B, THBS1, TIA1, TIFAB, TNIP1, TNRC6A, TNRC6B, TNRC6C,
TOB1, TP53RK, TPR, TPRKB, TRAP1, TRIM71, TRIP4, TRNAU1AP, TRNT1, TRUB2, TSFM, TUFM, TYMS, UBA52, UCN, UFD1, UFL1, UFSP2, UHMK1, UNK, UPF1, UPF3A, UPF3B, UQCC2, USP10,
USP16, VARS1, VARS2, VCP, WARS1, WARS2, WT1, WTIP, XRN1, YARS1, YARS2, YBX1, YBX2, YBX3, YTHDF1, YTHDF2, YTHDF3, ZAR1, ZAR1L, ZC3H15, ZCCHC13, ZCCHC4, ZFP36, ZFP36L1, ZFP36L2,
ZNF385A, ZNF540, ZNF598
